Oligodendrocyte precursor cell, Brain
Mus musculus, CellMarker 2.0

Cell Ontology: CL:0002453
Papers: Early postnatal GFAP-expressing cells produce multilineage progeny in cerebrum and astrocytes in cerebellum of adult mice. Brain research 2013 (PMID 23939222) | Detecting Activated Cell Populations Using Single-Cell RNA-Seq. Neuron 2017 (PMID 29024657) | Single-cell profiling of the developing mouse brain and spinal cord with split-pool barcoding. Science (New York, N.Y.) 2018 (PMID 29545511) | Scalable analysis of cell-type composition from single-cell transcriptomics using deep recurrent learning. Nature methods 2019 (PMID 30886411) | Astrocyte-to-astrocyte contact and a positive feedback loop of growth factor signaling regulate astrocyte maturation. Glia 2019 (PMID 31033049) | NG2 glia regulate brain innate immunity via TGF-β2/TGFBR2 axis. BMC medicine 2019 (PMID 31727112) | Neurotoxic microglia promote TDP-43 proteinopathy in progranulin deficiency. Nature 2020 (PMID 32866962) | In vivo Perturb-Seq reveals neuronal and glial abnormalities associated with autism risk genes. Science (New York, N.Y.) 2020 (PMID 33243861)
Tissue: Brain
Condition: normal

Marker genes (91):
- Epn2 (epsin 2): single-cell sequencing (PMID 29024657, 29545511)
- Tspan6 (tetraspanin 6): single-cell sequencing (PMID 29024657)
- Armh4 (armadillo-like helical domain containing 4): reported as 3632451O06Rik; single-cell sequencing (PMID 29024657)
- Rap1gap (Rap1 GTPase-activating protein): single-cell sequencing (PMID 29024657)
- Gm4876 (predicted gene 4876): single-cell sequencing (PMID 29545511)
- Sema3d (sema domain, immunoglobulin domain (Ig), short basic domain, secreted, (semaphorin) 3D): single-cell sequencing (PMID 29024657)
- Cspg4 (chondroitin sulfate proteoglycan 4): experiment (PMID 34719691)
- Pid1 (phosphotyrosine interaction domain containing 1): single-cell sequencing (PMID 29545511)
- Spon1 (spondin 1, (f-spondin) extracellular matrix protein): single-cell sequencing (PMID 29545511)
- Fchsd2 (FCH and double SH3 domains 2): single-cell sequencing (PMID 29545511)
- A930009A15Rik (RIKEN cDNA A930009A15 gene): single-cell sequencing (PMID 29024657)
- Nxph1 (neurexophilin 1): single-cell sequencing (PMID 29024657, 29545511)
- Traf4 (TNF receptor associated factor 4): single-cell sequencing (PMID 29024657)
- PDGFRα: experiment (PMID 33853667)
- Rlbp1 (retinaldehyde binding protein 1): single-cell sequencing (PMID 29024657)
- Qpct (glutaminyl-peptide cyclotransferase (glutaminyl cyclase)): single-cell sequencing (PMID 29024657)
- Itpr2 (inositol 1,4,5-triphosphate receptor 2): single-cell sequencing (PMID 29545511)
- Neu4 (sialidase 4): single-cell sequencing (PMID 29024657)
- Kank1 (KN motif and ankyrin repeat domains 1): single-cell sequencing (PMID 29545511)
- Myt1 (myelin transcription factor 1): single-cell sequencing (PMID 29024657, 29545511)
- Mir9-3hg (Mir9-3 host gene): reported as AI854517; single-cell sequencing (PMID 29545511)
- Phlda1 (pleckstrin homology like domain, family A, member 1): single-cell sequencing (PMID 29024657)
- Xylt1 (xylosyltransferase 1): single-cell sequencing (PMID 29545511)
- Pcdh15 (protocadherin 15): experiment (PMID 34942400); single-cell sequencing (PMID 29024657, 29545511)
- Adam12 (ADAM metallopeptidase domain 12): single-cell sequencing (PMID 29545511)
- Pde7b (phosphodiesterase 7B): single-cell sequencing (PMID 29545511)
- Ppfibp1 (PTPRF interacting protein, binding protein 1 (liprin beta 1)): single-cell sequencing (PMID 29024657, 29545511)
- Olig1 (oligodendrocyte transcription factor 1): experiment (PMID 34719691)
- Sh3d19 (SH3 domain protein D19): single-cell sequencing (PMID 29545511)
- Megf11 (multiple EGF-like-domains 11): single-cell sequencing (PMID 29024657, 29545511)
- Cdo1 (cysteine dioxygenase 1, cytosolic): single-cell sequencing (PMID 29024657)
- Pcdh11x (protocadherin 11 X-linked): single-cell sequencing (PMID 29545511)
- Sox2ot (SOX2 overlapping transcript (non-protein coding)): single-cell sequencing (PMID 29545511)
- Dock1 (dedicator of cytokinesis 1): single-cell sequencing (PMID 29545511)
- Kcnip3 (Kv channel interacting protein 3, calsenilin): single-cell sequencing (PMID 29545511)
- C1ql1 (complement component 1, q subcomponent-like 1): experiment (PMID 33854507); single-cell sequencing (PMID 29024657)
- Enpp2 (ectonucleotide pyrophosphatase/phosphodiesterase 2): single-cell sequencing (PMID 29024657)
- Brinp1 (bone morphogenic protein/retinoic acid inducible neural specific 1): single-cell sequencing (PMID 29024657)
- Ptpre (protein tyrosine phosphatase receptor type E): single-cell sequencing (PMID 29024657)
- Vxn (vexin): reported as 3110035E14Rik; single-cell sequencing (PMID 29024657)
- Nova1 (NOVA alternative splicing regulator 1): single-cell sequencing (PMID 29545511)
- Snx22 (sorting nexin 22): single-cell sequencing (PMID 29024657)
- Plpp4 (phospholipid phosphatase 4): reported as Ppapdc1a; single-cell sequencing (PMID 29024657)
- Ptprz1 (protein tyrosine phosphatase receptor type Z, polypeptide 1): single-cell sequencing (PMID 29545511)
- Arhgap31 (Rho GTPase activating protein 31): single-cell sequencing (PMID 29545511)
- G0s2 (G0/G1 switch gene 2): single-cell sequencing (PMID 29024657)
- Olig2 (oligodendrocyte transcription factor 2): experiment (PMID 34719691)
- Gria4 (glutamate receptor, ionotropic, AMPA4 (alpha 4)): single-cell sequencing (PMID 29024657)
- Gpr17 (G protein-coupled receptor 17): single-cell sequencing (PMID 29024657)
- Lrrn1 (leucine rich repeat protein 1, neuronal): single-cell sequencing (PMID 29024657)
- Sema5b (sema domain, seven thrombospondin repeats (type 1 and type 1-like), transmembrane domain (TM) and short cytoplasmic domain, (semaphorin) 5B): single-cell sequencing (PMID 29545511)
- 6030443J06Rik (RIKEN cDNA 6030443J06 gene): single-cell sequencing (PMID 29545511)
- Nav1 (neuron navigator 1): single-cell sequencing (PMID 29024657)
- Sh3bp4 (SH3-domain binding protein 4): single-cell sequencing (PMID 29024657)
- Abtb2 (ankyrin repeat and BTB domain containing 2): single-cell sequencing (PMID 29545511)
- Chst11 (carbohydrate sulfotransferase 11): single-cell sequencing (PMID 29545511)
- Tpm1 (tropomyosin 1, alpha): single-cell sequencing (PMID 29024657)
- Gjc3 (gap junction protein, gamma 3): single-cell sequencing (PMID 29024657)
- Cntn1 (contactin 1): single-cell sequencing (PMID 29024657)
- Tnr (tenascin R): single-cell sequencing (PMID 29024657, 29545511)
- Slc9a9 (solute carrier family 9 (sodium/hydrogen exchanger), member 9): single-cell sequencing (PMID 29545511)
- Emid1 (EMI domain containing 1): single-cell sequencing (PMID 29024657)
- Mmp16 (matrix metallopeptidase 16): single-cell sequencing (PMID 29545511)
- Serpine2 (serine (or cysteine) peptidase inhibitor, clade E, member 2): single-cell sequencing (PMID 29545511)
- Gria3 (glutamate receptor, ionotropic, AMPA3 (alpha 3)): single-cell sequencing (PMID 29024657)
- Pllp (plasma membrane proteolipid): single-cell sequencing (PMID 29024657)
- Slc1a1 (solute carrier family 1 (neuronal/epithelial high affinity glutamate transporter, system Xag), member 1): single-cell sequencing (PMID 29024657)
- Susd5 (sushi domain containing 5): single-cell sequencing (PMID 29024657)
- Cacng4 (calcium channel, voltage-dependent, gamma subunit 4): experiment (PMID 35038242); single-cell sequencing (PMID 29024657, 29545511)
- Tmem255b (transmembrane protein 255B): single-cell sequencing (PMID 29024657)
- Ppp2r2b (protein phosphatase 2, regulatory subunit B, beta): single-cell sequencing (PMID 29545511)
- Slc35f1 (solute carrier family 35, member F1): single-cell sequencing (PMID 29024657)
- Gm10530 (predicted gene 10530): single-cell sequencing (PMID 29545511)
- Dscam (DS cell adhesion molecule): single-cell sequencing (PMID 29545511)
- Tmem132d (transmembrane protein 132D): single-cell sequencing (PMID 29545511)
- Sulf2 (sulfatase 2): single-cell sequencing (PMID 29024657)
- Tox (thymocyte selection-associated high mobility group box): single-cell sequencing (PMID 29545511)
- Pdgfra (platelet derived growth factor receptor, alpha polypeptide): experiment (PMID 34719691)
- Matn4 (matrilin 4): single-cell sequencing (PMID 29024657)
- Snx25 (sorting nexin 25): single-cell sequencing (PMID 29545511)
- Kif13a (kinesin family member 13A): single-cell sequencing (PMID 29545511)
- Bcas1 (brain enriched myelin associated protein 1): single-cell sequencing (PMID 29545511)
- Vcan (versican): reported as NG2; experiment (PMID 23939222); single-cell sequencing (PMID 29024657, 29545511)
- Sox10 (SRY (sex determining region Y)-box 10): experiment (PMID 34719691)
- Zeb1 (zinc finger E-box binding homeobox 1): single-cell sequencing (PMID 29545511)
- Brinp3 (bone morphogenetic protein/retinoic acid inducible neural specific 3): single-cell sequencing (PMID 29545511)
- Usp24 (ubiquitin specific peptidase 24): single-cell sequencing (PMID 29545511)
- Tns3 (tensin 3): single-cell sequencing (PMID 29545511)
- Sema5a (sema domain, seven thrombospondin repeats (type 1 and type 1-like), transmembrane domain (TM) and short cytoplasmic domain, (semaphorin) 5A): single-cell sequencing (PMID 29545511)
- Sox6 (SRY (sex determining region Y)-box 6): single-cell sequencing (PMID 29545511)
- Wipf1 (WAS/WASL interacting protein family, member 1): single-cell sequencing (PMID 29545511)
